# Hypocapnia

Organism: Homo sapiens
Source: Human Phenotype Ontology gene annotations

Abnormally reduced blood carbon dioxide (CO2) level.

Genes with this phenotype in their diseases (1):
- RYR1 (ryanodine receptor 1): Exercise-induced malignant hyperthermia (ORPHA:466650, occasional)

Identifier: HP:0012417
Synonyms: Hypocarbia; Reduced carbon dioxide in the blood
Parent terms: is a Abnormal blood carbon dioxide level
